Organism: Homo sapiens
Source: Probes & Drugs

Targets (5):
- FLT1 (fms related receptor tyrosine kinase 1): cellular pActivity 5.95
- FLT3 (fms related receptor tyrosine kinase 3): inhibitor; biochemical pActivity 8.39
- FLT4 (fms related receptor tyrosine kinase 4): cellular pActivity 5.95
- KDR (kinase insert domain receptor): biochemical pActivity 6.85
- PDGFRB (platelet derived growth factor receptor beta): inhibitor; biochemical pActivity 7.04

Compound: GW575533A
